Pik3Ca Related Overgrowth Spectrum
Homo sapiens, Harmonizome dataset DisGeNET Gene-Disease Associations

Link: https://www.disgenet.org/browser/0/1/0/C4728213
Set type: disease
Association: gene-disease associations curated from genetic association studies
Measurement: genetic association by data aggregation from genome-wide association and other genetic association studies

Genes (11):
- PTEN (phosphatase and tensin homolog)
- PIK3CG (phosphatidylinositol-4,5-bisphosphate 3-kinase catalytic subunit gamma)
- THBD (thrombomodulin)
- PIK3CB (phosphatidylinositol-4,5-bisphosphate 3-kinase catalytic subunit beta)
- MTOR (mechanistic target of rapamycin kinase)
- SELP (selectin P)
- TSC2 (TSC complex subunit 2)
- SELE (selectin E)
- PIK3CD (phosphatidylinositol-4,5-bisphosphate 3-kinase catalytic subunit delta)
- AKT1 (AKT serine/threonine kinase 1)
- PIK3CA (phosphatidylinositol-4,5-bisphosphate 3-kinase catalytic subunit alpha)
